Organism: Homo sapiens
Source: Human Phenotype Ontology gene annotations

Genes with this phenotype in their diseases (110):
- PARK7 (Parkinsonism associated deglycase): Young-onset Parkinson disease (ORPHA:2828, frequent)
- SCN1A (sodium voltage-gated channel alpha subunit 1): Familial or sporadic hemiplegic migraine (ORPHA:569, frequent)
- ERCC4 (ERCC excision repair 4, endonuclease catalytic subunit): Cockayne syndrome type 1 (ORPHA:90321, frequent)
- SNCAIP (synuclein alpha interacting protein): late-onset Parkinson disease (OMIM:168600)
- ABCC9 (ATP binding cassette subfamily C member 9): intellectual disability and myopathy syndrome (OMIM:619719, 6/6)
- SYNJ1 (synaptojanin 1): early-onset Parkinson disease 20 (OMIM:615530); Young-onset Parkinson disease (ORPHA:2828, frequent); Atypical juvenile parkinsonism (ORPHA:391411, very frequent)
- MAB21L1 (mab-21 like 1): Cerebello-oculo-facio-genital syndrome (ORPHA:495875, frequent)
- GIGYF2 (GRB10 interacting GYF protein 2): Parkinson disease 11, autosomal dominant, susceptibility to (OMIM:607688); Hereditary late-onset Parkinson disease (ORPHA:411602, occasional)
- TUBG1 (tubulin gamma 1): 15q11.2 microdeletion syndrome (ORPHA:261183, occasional)
- RNASEH1 (ribonuclease H1): progressive external ophthalmoplegia with mitochondrial DNA deletions, autosomal recessive 2 (OMIM:616479, 1/4)
- RFC1 (replication factor C subunit 1): cerebellar ataxia with neuropathy and bilateral vestibular areflexia syndrome (OMIM:614575)
- DNAJC13 (DnaJ heat shock protein family (Hsp40) member C13): Hereditary late-onset Parkinson disease (ORPHA:411602, occasional)
- GARS1 (glycyl-tRNA synthetase 1): Charcot-Marie-Tooth disease type 2D (OMIM:601472)
- ADH1C (alcohol dehydrogenase 1C (class I), gamma polypeptide): late-onset Parkinson disease (OMIM:168600)
- LCA5 (lebercilin LCA5): Severe early-childhood-onset retinal dystrophy (ORPHA:364055, occasional)
- LRAT (lecithin retinol acyltransferase): Severe early-childhood-onset retinal dystrophy (ORPHA:364055, occasional)
- HTRA2 (HtrA serine peptidase 2): Young-onset Parkinson disease (ORPHA:2828, frequent)
- SPATA7 (spermatogenesis associated 7): Severe early-childhood-onset retinal dystrophy (ORPHA:364055, occasional)
- PRKAR1B (protein kinase cAMP-dependent type I regulatory subunit beta): PRKAR1B-related neurodegenerative dementia with intermediate filaments (ORPHA:412066, frequent)
- NR4A2 (nuclear receptor subfamily 4 group A member 2): late-onset Parkinson disease (OMIM:168600)
- ERCC6 (ERCC excision repair 6, chromatin remodeling factor): Cockayne syndrome type 1 (ORPHA:90321, frequent); Cockayne syndrome type 2 (ORPHA:90322, frequent)
- ATN1 (atrophin 1): dentatorubral-pallidoluysian atrophy (OMIM:125370, 24/51)
- PRKN (parkin RBR E3 ubiquitin protein ligase): autosomal recessive juvenile Parkinson disease 2 (OMIM:600116, 1/3); Young-onset Parkinson disease (ORPHA:2828, frequent)
- FMR1 (fragile X messenger ribonucleoprotein 1): Fragile X-associated tremor/ataxia syndrome (ORPHA:93256, frequent)
- KCND3 (potassium voltage-gated channel subfamily D member 3): Spinocerebellar ataxia type 19/22 (ORPHA:98772, frequent)
- COQ2 (coenzyme Q2, polyprenyltransferase): multiple system atrophy (OMIM:146500); coenzyme Q10 deficiency, primary, 1 (OMIM:607426); Multiple system atrophy, parkinsonian type (ORPHA:98933, frequent); 1 more
- CSF1R (colony stimulating factor 1 receptor): leukoencephalopathy, diffuse hereditary, with spheroids 1 (OMIM:221820)
- PODXL (podocalyxin like): Young-onset Parkinson disease (ORPHA:2828, frequent); Atypical juvenile parkinsonism (ORPHA:391411, very frequent)
- MT-TT (mitochondrially encoded tRNA threonine): late-onset Parkinson disease (OMIM:168600)
- PDGFB (platelet derived growth factor subunit B): basal ganglia calcification, idiopathic, 1 (OMIM:213600)
- APTX (aprataxin): coenzyme Q10 deficiency, primary, 1 (OMIM:607426)
- COL4A1 (collagen type IV alpha 1 chain): microangiopathy and leukoencephalopathy, pontine, autosomal dominant (OMIM:618564, 6/15)
- OPHN1 (oligophrenin 1): X-linked intellectual disability-cerebellar hypoplasia syndrome (ORPHA:137831, occasional)
- LAMB1 (laminin subunit beta 1): adult-onset leukoencephalopathy without lacunae (OMIM:621424, 1/1)
- UCHL1 (ubiquitin C-terminal hydrolase L1): Parkinson disease 5, autosomal dominant, susceptibility to (OMIM:613643); Young-onset Parkinson disease (ORPHA:2828, frequent)
- KCNJ13 (potassium inwardly rectifying channel subfamily J member 13): Severe early-childhood-onset retinal dystrophy (ORPHA:364055, occasional)
- MAPT (microtubule associated protein tau): supranuclear palsy, progressive, 1 (OMIM:601104, 1/1); Progressive supranuclear palsy-predominant parkinsonism syndrome (ORPHA:240085, very frequent); Classic progressive supranuclear palsy syndrome (ORPHA:240071, very frequent); 3 more
- MYORG (myogenesis regulating glycosidase): basal ganglia calcification, idiopathic, 1 (OMIM:213600)
- EZH2 (enhancer of zeste 2 polycomb repressive complex 2 subunit): Weaver syndrome (OMIM:277590, 3/3)
- DNAJC6 (DnaJ heat shock protein family (Hsp40) member C6): juvenile onset Parkinson disease 19A (OMIM:615528, 2/2); Young-onset Parkinson disease (ORPHA:2828, frequent); Atypical juvenile parkinsonism (ORPHA:391411, very frequent)
- PNKP (polynucleotide kinase 3'-phosphatase): Ataxia-oculomotor apraxia type 4 (ORPHA:459033, occasional)
- FBXO7 (F-box protein 7): Parkinsonian-pyramidal syndrome (ORPHA:171695, frequent); parkinsonian-pyramidal syndrome (OMIM:260300, 12/12)
- ACBD6 (acyl-CoA binding domain containing 6): neurodevelopmental disorder with progressive movement abnormalities (OMIM:620785, 15/25)
- ATP13A2 (ATPase cation transporting 13A2): CLN12 disease (ORPHA:314632, frequent); Kufor-Rakeb syndrome (OMIM:606693)
- ABCB7 (ATP binding cassette subfamily B member 7): X-linked sideroblastic anemia with ataxia (OMIM:301310, 9/9); X-linked sideroblastic anemia and spinocerebellar ataxia (ORPHA:2802, frequent)
- NPHP1 (nephrocystin 1): Joubert syndrome with renal defect (OMIM:609583, 1/2)
- OTX2 (orthodenticle homeobox 2): Severe early-childhood-onset retinal dystrophy (ORPHA:364055, occasional)
- CACNA1C (calcium voltage-gated channel subunit alpha1 C): neurodevelopmental disorder with hypotonia, language delay, and skeletal defects with or without seizures (OMIM:620029, 8/19)
- MME (membrane metalloendopeptidase): spinocerebellar ataxia 43 (OMIM:617018, 6/7)
- MPV17 (mitochondrial inner membrane protein MPV17): mitochondrial DNA depletion syndrome 6 (hepatocerebral type) (OMIM:256810, 1/1)
- LRRK2 (leucine rich repeat kinase 2): Hereditary late-onset Parkinson disease (ORPHA:411602, occasional); Young-onset Parkinson disease (ORPHA:2828, frequent); autosomal dominant Parkinson disease 8 (OMIM:607060)
- SCN2A (sodium voltage-gated channel alpha subunit 2): Self-limited neonatal/infantile epilepsy (ORPHA:140927, occasional)
- NIPA2 (NIPA magnesium transporter 2): 15q11.2 microdeletion syndrome (ORPHA:261183, occasional)
- ATXN8OS (ATXN8 opposite strand lncRNA): Spinocerebellar ataxia type 8 (ORPHA:98760, frequent); late-onset Parkinson disease (OMIM:168600)
- NIPA1 (NIPA magnesium transporter 1): 15q11.2 microdeletion syndrome (ORPHA:261183, occasional)
- STUB1 (STIP1 homology and U-box containing protein 1): Autosomal recessive cerebellar ataxia due to STUB1 deficiency (ORPHA:412057, frequent)
- SDHA (succinate dehydrogenase complex flavoprotein subunit A): neurodegeneration with ataxia and late-onset optic atrophy (OMIM:619259, 1/2)
- ATP1A3 (ATPase Na+/K+ transporting subunit alpha 3): dystonia 12 (OMIM:128235); cerebellar ataxia-areflexia-pes cavus-optic atrophy-sensorineural hearing loss syndrome (OMIM:601338, 1/1); Rapid-onset dystonia-parkinsonism (ORPHA:71517, frequent)
- NAA60 (N-alpha-acetyltransferase 60, NatF catalytic subunit): basal ganglia calcification, idiopathic, 1 (OMIM:213600)
- EPG5 (ectopic P-granules 5 autophagy tethering factor): neurodevelopmental disorder with parkinsonism or other movement abnormalities (OMIM:621506, 7/7)
- PDGFRB (platelet derived growth factor receptor beta): basal ganglia calcification, idiopathic, 1 (OMIM:213600)
- KCNQ2 (potassium voltage-gated channel subfamily Q member 2): Self-limited neonatal/infantile epilepsy (ORPHA:140927, occasional)
- PRPH2 (peripherin 2): Severe early-childhood-onset retinal dystrophy (ORPHA:364055, occasional)
- ERCC1 (ERCC excision repair 1, endonuclease non-catalytic subunit): Cockayne syndrome type 2 (ORPHA:90322, frequent)
- VPS35 (VPS35 retromer complex component): Parkinson disease 17 (OMIM:614203); Hereditary late-onset Parkinson disease (ORPHA:411602, occasional)
- POU3F3 (POU class 3 homeobox 3): snijders blok-fisher syndrome (OMIM:618604, 2/19)
- NOTCH3 (notch receptor 3): autosomal recessive cerebral arteriopathy with subcortical infarcts and leukoencephalopathy 1 (OMIM:621295, 1/1)
- PTRHD1 (peptidyl-tRNA hydrolase domain containing 1): neurodevelopmental disorder with early-onset parkinsonism and behavioral abnormalities (OMIM:620747, 4/4)
- ERCC8 (ERCC excision repair 8, CSA ubiquitin ligase complex subunit): Cockayne syndrome type 1 (ORPHA:90321, frequent); Cockayne syndrome type 2 (ORPHA:90322, frequent)
- ENPP1 (ectonucleotide pyrophosphatase/phosphodiesterase 1): Pseudoxanthoma elasticum (ORPHA:758, occasional)
- TRPC3 (transient receptor potential cation channel subfamily C member 3): spinocerebellar ataxia type 41 (OMIM:616410, 1/1); Spinocerebellar ataxia type 41 (ORPHA:458798, frequent)
- SPG7 (SPG7 matrix AAA peptidase subunit, paraplegin): hereditary spastic paraplegia 7 (OMIM:607259, 41/42)
- DDHD1 (DDHD domain containing 1): Autosomal recessive spastic paraplegia type 28 (ORPHA:101008, frequent)
- ATXN8 (ataxin 8): Spinocerebellar ataxia type 8 (ORPHA:98760, frequent)
- RAB32 (RAB32, member RAS oncogene family): Parkinson disease 26, autosomal dominant, susceptibility to (OMIM:620923, 12/19)
- PLA2G6 (phospholipase A2 group VI): autosomal recessive Parkinson disease 14 (OMIM:612953, 1/2); PLA2G6-related neurodegeneration, adult-onset (ORPHA:199351, frequent)
- KCNA1 (potassium voltage-gated channel subfamily A member 1): Episodic ataxia type 1 (ORPHA:37612, very frequent)
- RUBCN (rubicon autophagy regulator): Autosomal recessive cerebellar ataxia-epilepsy-intellectual disability syndrome due to RUBCN deficiency (ORPHA:404499, occasional)
- ADAT3 (adenosine deaminase tRNA specific 3): Intellectual disability-strabismus syndrome (ORPHA:363528, very rare)
- CACNB4 (calcium voltage-gated channel auxiliary subunit beta 4): episodic ataxia type 5 (OMIM:613855, 3/9); epilepsy, idiopathic generalized, susceptibility to, 9 (OMIM:607682, 3/11); Episodic ataxia type 5 (ORPHA:211067, frequent)
- JAM2 (junctional adhesion molecule 2): basal ganglia calcification, idiopathic, 1 (OMIM:213600)
- CXCR4 (C-X-C motif chemokine receptor 4): WHIM syndrome (ORPHA:51636, occasional)
- ALMS1 (ALMS1 centrosome and basal body associated protein): Severe early-childhood-onset retinal dystrophy (ORPHA:364055, occasional)
- CACNA1A (calcium voltage-gated channel subunit alpha1 A): Familial or sporadic hemiplegic migraine (ORPHA:569, frequent); Spinocerebellar ataxia type 6 (ORPHA:98758, very frequent)
- VPS13C (vacuolar protein sorting 13 homolog C): autosomal recessive early-onset Parkinson disease 23 (OMIM:616840, 1/3); Young-onset Parkinson disease (ORPHA:2828, frequent)
- RAB39B (RAB39B, member RAS oncogene family): early-onset parkinsonism-intellectual disability syndrome (OMIM:311510, 5/7)
- TIMM8A (translocase of inner mitochondrial membrane 8A): Mohr-Tranebjaerg syndrome (ORPHA:52368, occasional)
- SLC20A2 (solute carrier family 20 member 2): basal ganglia calcification, idiopathic, 1 (OMIM:213600)
- SNCA (synuclein alpha): Hereditary late-onset Parkinson disease (ORPHA:411602, occasional); Young-onset Parkinson disease (ORPHA:2828, frequent); Parkinsonian-pyramidal syndrome (ORPHA:171695, frequent); 1 more
- ALDH18A1 (aldehyde dehydrogenase 18 family member A1): Autosomal dominant spastic paraplegia type 9A (ORPHA:447753, occasional)
- RPE65 (retinoid isomerohydrolase RPE65): Severe early-childhood-onset retinal dystrophy (ORPHA:364055, occasional)
- ATXN3 (ataxin 3): Machado-Joseph disease (OMIM:109150); late-onset Parkinson disease (OMIM:168600)
- CHCHD2 (coiled-coil-helix-coiled-coil-helix domain containing 2): Parkinson disease 22, autosomal dominant (OMIM:616710, 6/12)
- TBP (TATA-box binding protein): late-onset Parkinson disease (OMIM:168600)
- GBA1 (glucosylceramidase beta 1): Hereditary late-onset Parkinson disease (ORPHA:411602, occasional); late-onset Parkinson disease (OMIM:168600)
- ATP1A2 (ATPase Na+/K+ transporting subunit alpha 2): Familial or sporadic hemiplegic migraine (ORPHA:569, frequent)
- CABP4 (calcium binding protein 4): Severe early-childhood-onset retinal dystrophy (ORPHA:364055, occasional)
- TAF1 (TATA-box binding protein associated factor 1): X-linked dystonia-parkinsonism (ORPHA:53351, frequent)
- PINK1 (PTEN induced kinase 1): Young-onset Parkinson disease (ORPHA:2828, frequent); autosomal recessive early-onset Parkinson disease 6 (OMIM:605909)
- ABCC6 (ATP binding cassette subfamily C member 6): Pseudoxanthoma elasticum (ORPHA:758, occasional)
- ATXN2 (ataxin 2): spinocerebellar ataxia type 2 (OMIM:183090); late-onset Parkinson disease (OMIM:168600)
- PRRT2 (proline rich transmembrane protein 2): Familial or sporadic hemiplegic migraine (ORPHA:569, frequent)
- XPR1 (xenotropic and polytropic retrovirus receptor 1): basal ganglia calcification, idiopathic, 1 (OMIM:213600)
- KCNC3 (potassium voltage-gated channel subfamily C member 3): Spinocerebellar ataxia type 13 (ORPHA:98768, occasional)
- COQ4 (coenzyme Q4): Spastic Ataxia 10, Autosomal Recessive (OMIM:620666, 1/1); neonatal encephalomyopathy-cardiomyopathy-respiratory distress syndrome (OMIM:616276, 1/1)
- SLC30A10 (solute carrier family 30 member 10): Cirrhosis-dystonia-polycythemia-hypermanganesemia syndrome (ORPHA:309854, frequent); cirrhosis - dystonia - polycythemia - hypermanganesemia syndrome (OMIM:613280)
- PMP22 (peripheral myelin protein 22): Charcot-Marie-Tooth disease type 1E (ORPHA:90658, frequent)
- EIF4G1 (eukaryotic translation initiation factor 4 gamma 1): Hereditary late-onset Parkinson disease (ORPHA:411602, occasional)
- LSM7 (LSM7 homolog, U6 small nuclear RNA and mRNA degradation associated): leukodystrophy and cerebellar atrophy (OMIM:621191, 1/1)
- NF2 (NF2, moesin-ezrin-radixin like (MERLIN) tumor suppressor): Full NF2-related schwannomatosis (ORPHA:637, occasional)

Genes in whose patients this phenotype was looked for and not seen (1):
- SLC9A6 (solute carrier family 9 member A6): X-linked female-restricted neurodegenerative disorder with Parkinsonism and cognitive impairment (OMIM:301142, 0/2)

Phenotype: Postural instability
A tendency to fall or the inability to keep oneself from falling; imbalance. The retropulsion test is widely regarded as the gold standard to evaluate postural instability, Use of the retropulsion test includes a rapid balance perturbation in the backward direction, and the number of balance correcting steps (or total absence thereof) is used to rate the degree of postural instability. Healthy subjects correct such perturbations with either one or two large steps, or without taking any steps, hinging rapidly at the hips while swinging the arms forward as a counterweight. In patients with balance impairment, balance correcting steps are often too small, forcing patients to take more than two steps. Taking three or more steps is generally considered to be abnormal, and taking more than five steps is regarded as being clearly abnormal. Markedly affected patients continue to step backward without ever regaining their balance and must be caught by the examiner (this would be called true retropulsion). Even more severely affected patients fail to correct entirely, and fall backward like a pushed toy soldier, without taking any corrective steps.
Identifier: HP:0002172
Synonyms: Balance impairment
Parent terms: is a Abnormality of movement
